GO term: prolyl-tRNA aminoacylation
Species: Xenopus tropicalis
Database: Gene Ontology annotations
Description: The process of coupling proline to prolyl-tRNA, catalyzed by prolyl-tRNA synthetase. The prolyl-tRNA synthetase is a class-II synthetase. The activated amino acid is transferred to the 3'-OH group of a methionine-accetping tRNA.
Identifier: GO:0006433
Parent terms: is a tRNA aminoacylation for protein translation
Aspect: biological process
Evidence codes: IBA biological aspect of ancestor; IEA electronic annotation

Genes annotated directly (2):
- pars2 (prolyl-tRNA synthetase 2, mitochondria): acts upstream of or within, IEA | involved in, IBA
- eprs1 (glutamyl-prolyl-tRNA synthetase 1): acts upstream of or within, IEA | involved in, IBA
